GO term: melanosome organization
Species: Mus musculus
Database: Gene Ontology annotations
Description: A process that is carried out at the cellular level which results in the assembly, arrangement of constituent parts, or disassembly of a melanosome. A melanosome is a tissue-specific, membrane-bounded cytoplasmic organelle within which melanin pigments are synthesized and stored.
Identifier: GO:0032438
Synonyms: melanosome organisation
Parent terms: is a pigment granule organization
Child terms with annotated genes: melanosome assembly (20)
Aspect: biological process
Evidence codes: IBA biological aspect of ancestor; IEA electronic annotation; IMP mutant phenotype; ISO sequence orthology; ISS sequence or structural similarity; NAS non-traceable author statement

Genes annotated directly (20):
- a (nonagouti): acts upstream of or within, IMP PMID:9548375
- Ap1m1 (adaptor-related protein complex AP-1, mu subunit 1): involved in, IEA; ISO
- Ap3b1 (adaptor-related protein complex 3, beta 1 subunit): acts upstream of or within, IMP PMID:9931340 | involved in, IBA; IEA; ISO
- Apoe (apolipoprotein E): involved in, IMP PMID:26387950; IEA; ISO
- Bace2 (beta-site APP-cleaving enzyme 2): involved in, IMP PMID:23754390; ISO
- Bloc1s1 (biogenesis of lysosomal organelles complex-1, subunit 1): involved in, NAS PMID:15102850
- Bloc1s2 (biogenesis of lysosomal organelles complex-1, subunit 2): involved in, NAS PMID:15102850
- Bloc1s3 (biogenesis of lysosomal organelles complex-1, subunit 3): acts upstream of or within, IMP PMID:15265785 | involved in, NAS PMID:15102850
- Bloc1s4 (biogenesis of lysosomal organelles complex-1, subunit 4, cappuccino): acts upstream of or within, IMP (occurs in pigmented epithelial cell; occurs in pigmented retinal epithelium) PMID:11110696 | involved in, NAS PMID:15102850; IBA
- Bloc1s5 (biogenesis of lysosomal organelles complex-1, subunit 5, muted): involved in, NAS PMID:15102850
- Bloc1s6 (biogenesis of lysosomal organelles complex-1, subunit 6, pallidin): involved in, NAS PMID:15102850
- Dtnbp1 (dystrobrevin binding protein 1): involved in, NAS PMID:15102850
- Gpr143 (G protein-coupled receptor 143): involved in, ISS; IBA; IEA; ISO
- Kif13a (kinesin family member 13A): involved in, ISS; ISO
- Lyst (lysosomal trafficking regulator): acts upstream of or within, IMP (occurs in epithelial cell; occurs in retina) PMID:16518687; IMP (occurs in epithelial cell; occurs in hair follicle) PMID:16518687; IMP (occurs in epithelial cell; occurs in optic choroid) PMID:16518687; IMP (occurs in melanocyte; occurs in retina) PMID:16518687; 4 more
- Pikfyve (phosphoinositide kinase, FYVE type zinc finger containing): involved in, IMP PMID:29584722; IBA; IEA; ISO
- Pmel (premelanosome protein): involved in, IBA; IEA; ISO
- Shroom2 (shroom family member 2): involved in, IMP PMID:16987870
- Snapin (SNAP-associated protein): involved in, NAS PMID:15102850
- Tyrp1 (tyrosinase-related protein 1): acts upstream of or within, IMP PMID:9548375 | involved in, IBA

Complexes and other annotated entities (1):
- BLOC-1 complex: involved in, NAS PMID:15102850

Further genes annotated to more specific terms (18):
- Hps1 (HPS1, biogenesis of lysosomal organelles complex 3 subunit 1)
- Ap3s1 (adaptor-related protein complex 3, sigma 1 subunit)
- Hps4 (HPS4, biogenesis of lysosomal organelles complex 3 subunit 2)
- Ap1b1 (adaptor protein complex AP-1, beta 1 subunit)
- Ap1g1 (adaptor protein complex AP-1, gamma 1 subunit)
- Ap3s2 (adaptor-related protein complex 3, sigma 2 subunit)
- Rab32 (RAB32, member RAS oncogene family)
- Rab38 (RAB38, member RAS oncogene family)
- Ap3m1 (adaptor-related protein complex 3, mu 1 subunit)
- Abcb6 (ATP-binding cassette, sub-family B member 6)
- Ap1s1 (adaptor protein complex AP-1, sigma 1)
- Ap1s2 (adaptor-related protein complex 1, sigma 2 subunit)
- Hps3 (HPS3, biogenesis of lysosomal organelles complex 2 subunit 1)
- Ap3d1 (adaptor-related protein complex 3, delta 1 subunit)
- Ap1s3 (adaptor-related protein complex AP-1, sigma 3)
- Slc24a5 (solute carrier family 24, member 5)
- Hps6 (HPS6, biogenesis of lysosomal organelles complex 2 subunit 3)
- Hps5 (HPS5, biogenesis of lysosomal organelles complex 2 subunit 2)
